SLC45A1 (Homo sapiens): relations recorded in curated interaction databases

SLC45A1 interacts with CARMIL2 (BioGRID) [PMID 33961781]; FOXD3 (BioGRID) [PMID 33961781]; PPP1CA (IntAct/BioGRID) [PMID 22321011]; SLCO4C1 (BioGRID) [PMID 33961781]; TBC1D4 (BioGRID) [PMID 33961781]; TOP3B (BioGRID) [PMID 35748872].